AVELUMAB
Homo sapiens, DGIdb

Targets (7):
- ATM (ATM serine/threonine kinase): JAX-CKB
- CD274 (CD274 molecule): other/unknown; CIViC, ChEMBL, FDA, JAX-CKB, PharmGKB, TTD
- MLH1 (mutL homolog 1): JAX-CKB
- MSH2 (mutS homolog 2): JAX-CKB
- MSH6 (mutS homolog 6): JAX-CKB
- PMS2 (PMS1 homolog 2, mismatch repair system component): JAX-CKB
- STK11 (serine/threonine kinase 11): JAX-CKB
